Set: nuclear migration (GO:0007097)
Species: Caenorhabditis elegans
Database: WormEnrichr library GO Biological Process 2018
Set type: genes annotated to a Gene Ontology biological process

Genes (10):
lmn-1 samp-1 unc-83 dnc-4 nud-2 lis-1 unc-84 dnc-2 spe-10 dnc-1
